GO term: UDP-xylose transmembrane transporter activity
Species: Bos taurus
Database: Gene Ontology annotations
Description: Enables the transfer of UDP-xylose from one side of a membrane to the other. UDP-xylose is a substance composed of xylose in glycosidic linkage with uridine diphosphate.
Identifier: GO:0005464
Parent terms: is a pyrimidine nucleotide-sugar transmembrane transporter activity
Aspect: molecular function
Evidence codes: IBA biological aspect of ancestor

Genes annotated directly (1):
- SLC35B4 (solute carrier family 35 member B4): enables, IBA
